# hsa-miR-148a-3p (part 1 of 2)

Organism: Homo sapiens
Source: DIANA-TarBase v9

Targets supported by CLASH (1):
- HMGB1 (high mobility group box 1)

Targets supported by CLASH, HITS-CLIP (1):
APC

Targets supported by CLASH, HITS-CLIP, PAR-CLIP, RNA-Seq (1):
- CCNI (cyclin I)

Targets supported by Chimeric fragments (17):
BMPR1B C3orf38 CCDC34 FAM171A1 GBP2 GPX8 ICMT LDHB LIN9 NAPG PPIG TOMM20 TRIM11 VPS26A ZNF224 ZNF398 ZNRF3

Targets supported by Chimeric fragments, HITS-CLIP (6):
CDK1, FRS2, MIGA1, RIT1, TVP23B, WWC2

Targets supported by Chimeric fragments, HITS-CLIP, PAR-CLIP (15):
API5, GOLPH3L, INSIG1, LMNB1, LNPEP, LRPPRC, NR1D2, PNN, PPP1R12A, SDHAF2, TBCEL, TFAM, TGOLN2, WDR1, ZNF594

Targets supported by Chimeric fragments, HITS-CLIP, PAR-CLIP, RNA-Seq (6):
AKAP11, BTBD3, CNOT6, FBXO28, TGFBR2, UBE3C

Targets supported by Chimeric fragments, HITS-CLIP, RNA-Seq (3):
MRPS35, SGMS2, WDR47

Targets supported by Chimeric fragments, HITS-CLIP, qCLASH (1):
EPRS1

Targets supported by Chimeric fragments, PAR-CLIP (6):
BACH2 IRF1 NABP1 RASSF3 TNRC6A TTK

Targets supported by Chimeric fragments, PAR-CLIP, RNA-Seq (1):
- KIF2C (kinesin family member 2C)

Targets supported by Chimeric fragments, RNA-Seq (1):
TMEM242

Targets supported by HITS-CLIP (1797):
C1GALT1C1, RBM25, GRPEL2, NCOA4, PNPT1, VPS28, RAVER2, NCDN, SEPTIN11, C1orf216, CCDC88A, PTPRD, SH3TC2, KCNMB2, DMRTA2, OXR1, MAP3K3, IGFBP7, ADAMTS12, PLS3, MYB, ARHGEF38, TOPBP1, WNT3, BNIP3L,
CHPT1, ENSG00000275163, DNAJB12, TIPARP, CXCL12, CACNG8, CDK14, RHOQ, SETD1B, TRIM16, NR2F6, TRIM23, ADI1, SEZ6L, MTRF1, GRM5, ZNF268, DES, TMEM120B, NUDT4B, TRIM37, GGCX, CLSTN3, PARM1, ALG13,
PGM5, UST, TFB1M, PTPN21, EEF1AKMT4-ECE2, LIG4, PROS1, OVCA2, ANKFY1, STIM2, RAB6B, FLRT2, CSTF1, AHRR, RAB3GAP1, GSK3B, SPATA20, LRIG2, MPHOSPH8, DLGAP4, TMEM132B, MTG2, ZNF804A, TLL1, BLTP1,
DLST, LONP1, HEG1, COX6A1, SLC2A3, ITGB5, PLK4, YIPF6, SLC12A2, RDH11, ENSG00000256646, ZNF619, NTN4, TMOD3, GRIN2B, SCFD2, ATAD2B, SOX4, LAMB2, ZDHHC9, ANAPC2, RSPRY1, VMA12, SH3BGRL2, NT5DC1,
ACSL6, TRPM7, MAGI2, ABHD6, DENND4C, MED7, IFITM10, LRRTM2, USP38, ESR1, GNB2, COG5, PRKD3, B3GALT5, PAPPA, PLEKHA5, HGF, NEK9, RGMB, GRM2, SH3GL2, FADS1, TRANK1, SYT11, ADGRF5,
SHPRH, UROS, DDX18, MYO5C, PDS5A, TSC22D2, DOCK7, CHST6, PPFIA2, GXYLT1, SLC25A29, ADAM9, ISM1, SLC71A1, LMBR1L, CORO2A, DNAJB14, YIPF3, TUBG2, SMC3, CAMK2D, DDX52, DUSP19, SH2D3C, GATA6,
ST8SIA2, DPYSL3, DNAAF9, PRDM16, FAM20B, LARGE2, ATP1A2, MAST1, HRK, KCNQ5, ECE2, STAU1, SSBP2, TDP2, MTCH1, PIK3R4, ARHGAP12, KIAA1549, TFAP2C, CPS1, IFT22, UNC79, LEPR, SCNM1, JPH1,
ESRRG, DLD, BTF3L4, NPLOC4, CEP104, TIAM1, CAMK2N1, UBA6, ENSG00000259371, AFF2, SLC67A2, ERICH3, CCDC142, UTP18, PLPPR1, ARX, CCDC184, N4BP2L2, EMC1, DAGLB, RAP2C, UBXN7, DOK6, TP63, RPS6KB1,
EXOC6B, ADGRL3, SYNCRIP, SUDS3, MAN2C1, PPP2R3A, CLCN4, ZFC3H1, IL1RAPL1, ENSG00000285827, SEC14L1, SATB1, KIF2A, PITRM1, FGD4, PLK2, CKMT2, EVC2, CASZ1, CPOX, USP7, CCPG1, ZNF644, MYOM2, CNKSR2,
SKIC2, KIF16B, PPP1R7, CD68, CANT1, TUBGCP5, TMEM50A, LDB1, STX10, ARMC8, RABGGTA, RGCC, PTPRT, DRC11, CDH11, RALGAPA2, ABHD13, PIH1D2, CRLS1, TMEM151A, TLR4, ZBTB8B, BUB3, OSER1, RNF144A,
NSMAF, DCC, TLN2, E2F1, WDR54, ENSG00000284820, SPRY3, ARHGEF3, LATS1, SMIM13, MMP2, KHDRBS3, KLHL23, TAFA1, COPS2, HDGFL3, COL6A3, IQSEC2, C6orf89, AMOT, IQGAP2, ANKRD13A, CCSER2, ENSG00000286235, ARHGAP42,
SEC11C, C1orf56, OR2L13, PTPN9, ENSG00000283761, SMC2, SORT1, PPP4R3B, PRMT2IP, ENSG00000288725, PLVAP, PHYHIPL, CHRNA2, NADK2, AQP1, SLC39A11, INTS4, CAMKV, NMT2, U2SURP, CTBP2, METRNL, DOP1A, COG4, MAP3K5,
TBCE, PLAGL2, SNAP91, MRPL10, CDH7, PSMD10, PHYH, TTBK1, PLPP1, AFF3, COL5A1, ENSG00000290180, BRSK2, CSTF3, ZHX2, ZNF740, CAMLG, CABP7, USP47, APBA1, ELP2, LRIG3, LMOD2, TEK, MTREX,
HSDL1, SRM, EXOSC6, RAPGEFL1, ZNF282, NLRX1, THAP4, NPNT, GALNT3, CRCP, ID3, ARHGEF17, MED28, UFL1, USP9Y, DCAF15, DCAF11, BTG1, SRPK2, SCP2, TSPAN13, KDM5A, PHF23, GLIS1, SLC24A2,
FBXO34, DNAL1, RAB11FIP4, MCC, NAP1L2, LRRC14, HEATR6, SLC11A2, NUDT10, HIBADH, PHF2, LUC7L, TSC22D1, SMAP1, OAZ1, USP10, EIF2AK3, ADAMTS9, NCAM1, PRRC2C, CPNE9, DNER, SH3D19, C22orf39, ABCG8,
ENSG00000266302, ISCA1, DUT, PGM3, PTPRK, NOP56, SERTAD3, LAMTOR3, AMY2B, AGTPBP1, BKGD, SLC25A3, RBM8A, EPHX3, MMP16, EFEMP1, STEEP1, HADHB, NTM, CTTNBP2, FAM78B, ENSG00000267261, DPAGT1, GJA1, SCN8A,
TMEM147, GOLM1, SCN2A, DIS3, PPP6C, DPY19L1, ALDH7A1, SORBS1, PPFIA1, ODR4, BLOC1S1, CEBPZ, TP53INP1, SLC25A16, HEATR5A, DNMBP, LRRN3, UBXN4, ENOPH1, CASK, RBM24, NOVA2, ZNF652, SRP9, TRAPPC11,
MED19, SYNJ1, C1orf50, RARS1, ZNF605, PSMA2, ZNF484, USP14, EPB41L3, TTC39B, ENSG00000270149, ABCD3, GOSR1, MAT2A, PUDP, ENSG00000285839, FBXO41, PGRMC2, DCHS1, PPIL2, ALG14, WDR7, TLCD5, RIOX2, SERPINB6,
PDE4D, IL34, ASIC3, COX5A, ENSG00000284461, APOB, TOP1MT, NUP93, TM7SF3, CHTF8, UXS1, ELOVL5, PSMG2, RBBP7, MYO18A, ENSG00000285953, ENSG00000254553, QSER1, ZC3H8, MYRIP, POLR1F, B3GAT3, CSNK2B, ARHGEF39, CPSF3,
ITCH, VPS45, TMEM106B, TRHDE, THSD4, MAPK14, AGPAT1, RERE, ANKHD1, ANK2, USP53, QRICH1, PREX2, SCHIP1, TRERF1, TMOD1, SRPX, NELL1, CA11, PGA5, IDS, MPP1, NNT, ERC2, PIP4K2B,
CDK5R1, CADPS2, POU3F3, PLA1A, RNF146, NEURL1, PTPN23, ARFGEF2, ENSG00000283580, MCHR1, CNTNAP4, ZDHHC1, LONRF2, TCEA2, LSM12, FTO, CPD, ATP2B1, SEMA3B, DAPK3, G6PD, FOXM1, NAP1L1, CACNG7, FAM220A,
SYNGAP1, REL, WIPI2, APBB2, GALNT11, LMF2, ZYG11B, DENND1A, B4GALT6, PI15, CBX5, SP3, FOXD1, PPP1R14A, ZNF202, PEPD, CCDC85A, TPRG1L, NFKBIZ, GET3, RPAP2, EOLA2, SEPTIN2, SMIM10L3, ATP6V1C1,
TUBB2A, CLEC14A, EML5, WWC3, BYSL, PHLDB1, RELL1, VWA1, P4HTM, SGIP1, DHX29, ARHGAP26, THUMPD3, PBXIP1, PEX5L, BPNT2, UGGT1, INSR, PAK1, EMSY, ANK3, DDX60, KCNMA1, CDH10, CHD7,
BAZ1A, RAD21, CHST11, PTHLH, ACSBG1, DYNLT2B, LRIG1, RBMS2, SOX11, DOK5, STK38, GLOD4, EDEM2, ZFYVE16, ADAM22, TUB, RNF2, ENSG00000283563, SENP8, ZBED8L, ENSG00000258064, LPGAT1, MADD, HDAC9, ENSG00000258466,
NTRK2, GRINA, MYO9A, PLCH1, MVK, CYLD, ELAPOR2, PHC2, DYNC2I2, TLK1, CEMIP2, ADGRB3, LNX1, CCNA1, PALS2, MPV17, LY75, ERBB4, GRIN2A, GLE1, GABRA4, NAPEPLD, NAGK, ENSG00000249319, MCM8,
MARCHF5, SFXN1, UBR5, CNTN1, PRPSAP1, JAM3, ENSG00000259171, NALCN, PIGK, GPR27, AKAP6, IREB2, ABCB6, TBC1D17, ITGB4, CDH5, IFT80, MAPRE2, TUBG1, RCOR2, SEC63, LIFR, BCAS3, GATAD2B, GALNT13,
HEPACAM, QRSL1, LPIN2, VAPA, RPS10-NUDT3, EIF3A, CSTB, RASSF1, PRPF38B, BRINP1, NFIL3, OSMR, GMPPA, INTS3, DNM1, THSD7A, HTT, HNRNPD, PDS5B, ZDHHC17, GLRA2, NFIA, CCNY, PLXDC2, PCSK1,
KIFAP3, KHDC4, RNF114, TTC17, CD2AP, ACVRL1, SAMD4A, SLC29A4, PANX2, UNC13C, PECAM1, ABTB3, MXI1, ENSG00000257411, SMARCA2, MTMR7, STXBP5L, TSEN2, ZNF514, FMNL2, SMARCD1, UFM1, SLITRK3, KAT6A, ARFIP2,
PGM2L1, PTPN12, TOM1, GPHN, PCYOX1L, PTPRN2, GABRA3, RHOT1, SPOP, PTCD3, SLC7A14, PTGS1, EEF2K, KNDC1, CTNND2, EIF3M, NUP107, TUG1, ZC3H7A, AFTPH, TMEM167A, HSPA4, ITGA6, WDFY3, MUC16,
SLC35E3, SP4, THYN1, SYBU, BICRAL, PGPEP1, PA2G4, DAD1, OLA1, KIF5A, STX1B, SPHK1, ULK2, CASD1, ENSG00000263620, REPS2, SPTLC2, WIPF2, KCNA1, UBR2, ADCK1, PC, GOPC, SNX10, FLAD1,
PTAR1, RGMA, CNTNAP2, TMEM101, CDON, CRYBG1, MIA3, STAT6, EIF2B1, EFNB2, PAM, RAB3IP, DPP8, BTBD6, ATP1B2, MAP9, RNPC3, CEP57, KIF21A, MIER2, VDAC3, CELF3, RCBTB2, SELENOT, CEP68,
GREB1, RPH3A, PDE8A, EFNA5, COLGALT2, GOLIM4, ALG9, EML4, IQCJ-SCHIP1, PEG3, SLC35F5, ENSG00000285505, TMTC1, GTF3C5, HPCAL1, RELCH, TMOD2, MEIS1, ZDHHC2, GART, WSB1, TACC2, NOP2, PROX1, AJAP1,
FGF9, PRKCZ, ENSG00000285064, ENSG00000284626, FAM186B, PLCE1, ENSG00000258881, PDE7A, GALC, DYRK2, ENSG00000251537, ACSL1, TRIM9, ENSG00000288000, LGMN, ENSG00000241489, RTRAF, TXNDC16, MRPL50, ENSG00000290230, KIF5C, RDH13, POC1B-GALNT4, EEF1AKMT2, NCK2,
SMG6, NRP2, TRPM6, HSPA12B, ZFP14, VAMP1, DECR1, FAM135B, FSTL1, VPS18, GALNT7, SMIM43, POM121, SGSM1, BCL7A, CNOT11, ATP2B2, SLFN13, ADNP2, SNX29, NLK, ATP1B1, NAPB, SBNO1, FAF1,
PSMD9, OSGEPL1, SYNE1, WASHC4, NTRK3, ME3, RINT1, KLF8, IL1B, LRP2, CUZD1, ANKS1B, SOWAHB, APOH, KDR, VASH2, MYO16, ZNF175, DZIP3, TACC1, SPRYD3, DNAJC14, IGSF11, FXN, SLC7A2,
RBBP9, ABCB1, RNF130, HTR1A, ANXA11, TENM3, MEF2A, RWDD1, MMUT, MEF2C, VWC2, KDM4C, NSMCE1, JDP2, CDKL2, DNAJC11, PPIL1, GFRA1, SLC20A2, KAT14, AGO4, VWA8, TUBB4A, LHFPL6, CAMK2N2,
SENP5, VAMP2, PTCH1, ENSG00000287694, LTN1, TRIM56, PTGES2, NCOA1, PPP3CA, HOXC8, CEP97, FAT3, PPP2R5A, CCDC170, ADD3, ALKBH8, TCF3, ENSG00000289027, PKIB, IGBP1, BRCA2, CTSS, ENSG00000258465, DENND6A, B3GALT1,
ZNF649, ST8SIA3, PRKCB, KCNAB3, CAPN7, DOCK9, CBR1, ATG101, SLC25A40, GLRB, PI4KA, MTM1, ITFG1, ACOT8, SEC11A, MUC6, SLC9A7, RBFOX2, FANCL, GLI4, NKAP, TMEM250, HSD17B12, COMMD3-BMI1, PCDHB11,
NAA30, EFNA4-EFNA3, OPA1, KLHL5, EPHB1, DGLUCY, EXOC2, MAPKAPK5, IPO8, NR2F1, TUBB, MRAS, ZBTB16, MME, AKAP5, ENSG00000167774, ZNF609, PTPRB, CDK19, CACNA1H, ZNF501, ENSG00000289694, ATM, PRRT2, HMGN3,
ADCY6, KCNV1, DIAPH3, UCKL1, GUCY1A2, MED17, IL17RD, CRACD, SLC4A8, REEP1, PCDHGC4, RELN, NPTXR, OTULIN, CBY1, ENSG00000285991, PDLIM1, MEGF10, SEL1L, ARID1B, TIMM23B-AGAP6, STMN2, DOCK3, CASKIN2, AMACR,
ARAP2, FIP1L1, GTF2A2, VHL, MICOS10-NBL1, DCAF10, ABCC9, CNDP2, AMER2, ZNF236, SND1, SMURF2, JKAMP, KDM6A, AMIGO3, SGO2, HLA-DQB1, CRELD1, CEP162, OPRD1, EHD3, WDCP, TP53BP1, COL24A1, RNF115,
TMEM150C, SNX21, SPARCL1, CPLX2, CPLANE1, KLHL41, MATR3, TOM1L1, TFPI, IMP3, ENSG00000273217, RBAK, DCTPP1, MYRF, RAP1A, NOTCH3, NEDD4L, LAMP5, CLVS2, EHD4, CDK2, RBM28, HPX, F13A1, RUSC2,
BLTP3A, PCDH19, PCMT1, TFDP1, RBM5, BAG5, NRXN2, VSTM2A, ROCK1, DCUN1D4, KIAA0825, NAA16, C6orf132, ENSG00000285245, UBQLN2, CCDC71, SV2C, PCDH11Y, PHETA2, GNAO1, KNTC1, CACUL1, FAABTP, SEMA3E, LRRN1,
PFKL, KCNS1, EFCAB14, SORCS1, ONECUT2, TOPORS, DLG4, ENSG00000285837, PHAX, ZNRF1, DMD, PCDHAC2, GALNT4, PHF3, ENSG00000173366, RNF216, PIK3R3, CNTN4, ARHGEF11, PIN1, SLC2A13, CDK18, GNL1, BCL2L13, USP28,
ARFIP1, CREB5, WIF1, SLC4A10, PBK, SMCR8, PHF21A, CCP110, COX17, ELP6, SNX6, NPRL3, LMO3, TMX2-CTNND1, PCDH8, OSGIN2, HNRNPUL2-BSCL2, PANK2, EHMT1, DUSP6, STIMATE, MANSC1, FAM24B-CUZD1, ZNF512, MAN2A2,
ABRAXAS1, CIRSR, COCH, RASA3, ATP9A, MED23, MPDZ, DCTN4, SALL2, RGS7BP, LANCL3, TLR9, GPD2, ECI2, ABCC5, PLPPR4, HABP4, GLUD1, MSL2, SLC1A3, DPY19L4, IPO9, GPR158, BEX1, HRH1,
TTC13, CD34, DLG2, CHMP5, SNX17, PDZD8, ENSG00000289720, BMI1, LRP1B, MTHFD1, UFSP2, SNUPN, NXPH2, PPP1R16B, LMX1B, MT-CYB, PIP4P2, SHANK1, EPHA5, SOCS3, PDCD6-AHRR, EIF2S1, ULBP1, GSC, ZC3H15,
UNC80, RCHY1, DENND5B, C3orf70, ENC1, NQO2, KCNC2, UBA2, HEY1, LRRC8E, ADCY2, ATP9B, ZNF615, STX16-NPEPL1, ENSG00000288591, MARCHF3, ENSG00000258529, SNAI2, ENSG00000288550, DPP10, ANKRD36, ENSG00000256500, GPR37L1, ZFAND1, LGALSL,
NDST3, FBXO25, INSIG2, NRG3, DOCK5, MARCHF6, FAAP100, HDHD2, KCNS2, GLS, UBE2T, ENSG00000285238, ST3GAL6, AJUBA, MIPOL1, KCNG1, SRGAP2C, EHD1, CUL2, SLC23A2, ANGPTL2, PCDH7, USP8, IRF6, FREM2,
CEP350, ATP6V0B, FAM161B, FBLN5, JUNB, ATP8A1, DESI1, ABAT, LRRC40, TMEM179B, AMN1, ATXN2, TSC2, ZNF710, PIANP, SMPD1, KALRN, ELAPOR1, SLITRK2, RHNO1, SRSF3, OAZ2, SMOC2, DAPK1, BEX2,
G3BP1, OIP5, NAB1, PLSCR1, TBC1D25, SOD2, LOC730098, EPHA4, GPR83, BUB1, ENPP2, DHRS3, EHD2, SPIN1, VTI1A, TF, SARS1, ACAD9, SETDB1, NIPA2, GAD1, SNX24, FLT1, RCAN2, STK26,
CRTC1, PELP1, DIP2C, ENSG00000285645, NFX1, ERO1A, RBM14, ME1, ADRA2A, GAS6, ARPC5L, FOXG1, C6orf136, IDE, PACS2, PLD5, ADGRL4, PUS7L, BTBD1, TASOR, TRIM59-IFT80, SLC1A1, HSPA9, CDH13, PLXNA2,
LRRC7, UCP2, RYR2, GPATCH2L, TUBGCP3, CLIP3, MEX3A, FAM168A, LMO4, LPIN1, PRDX3, SPRYD4, CARD19, YEATS2, USP25, FNBP1L, RNF167, ARG2, CKAP2, MAP4, GOLGA5, SCAI, TBC1D16, GLYCTK, TRMU,
ANKS1A, LHX4, UBA7, ABCC10, FNDC4, APH1A, ZFAT, ICA1L, IL1A, CDC27, SLC66A3, CHL1, EFS, PPP6R2, MTF2, JPH4, GPM6A, SLC9A2, NAT14, MMAA, LDLRAP1, MON2, C4B, MAN1C1, CHST1,
ZNF365, TRPC1, SMOC1, FRMD4A, RAP1GAP, MRTFB, SLC29A2, POLR2H, SCN1A, ZNF440, PMS1, CASTOR2, ZNF699, WNT9A, DPYD, SPRY2, MRPS18B, PRUNE2, TMEM181, C2orf15, CD47, SCN2B, SPON2, ACAP2, FGF2,
STT3B, NDOR1, MRPS10, ASB7, TNS3, HIP1, ECT2, SPSB1, FRZB, CARNMT1, GPAT4, BICD1, ARHGEF37, RAPGEF2, GNPTAB, IRGQ, HMGN4, ZEB2, IFT172, MTMR10, SSX2IP, CEP295, MBD4, PEX1, TENM2,
SCRG1, FIGNL1, C8orf33, DPY19L2, MBIP, NUDT22, ATP8A2, RIOX1, P2RY12, SEC23IP, ALDOA, LPP, SV2B, TLK2, MMP24, CRIM1, LONRF1, STIL, WIPF3, MCUR1, ROBO2, LMBRD2, PLEKHA6, TSPAN9, TSHZ1,
ENO2, SIPA1L1, ICAM1, GABRB3, HSDL2, PRRG1, PSMC2, MAST4, ATP5MK, VPS36, CPEB2, ACO2, ARSJ, RNF126, POLR3B, VPS13B, CRPPA, ARHGEF4, TJAP1, SNX19, GANAB, PKDCC, CDC42BPB, VPS13C, MBNL2,
DCTN5, FAM168B, PTPN4, TMEM164, CSE1L, TMEM87A, RAPGEF4, KCNJ9, SNAP47, ERCC6L2, PROSER3, TARS3, PHGDH, NCAM2, KIF21B, PREB, RPL37, PSD3, LAMTOR1, RND2, MAPK8, LRRK2, TPP2, MYH6, TMED2,
RBSN, NIPBL, NEK6, FMN2, LTO1, JAM2, ARSI, TRIP13, RAB9B, ANKRD13D, CLEC16A, PYGO1, PLTP, GPR26, TIGD5, NME1-NME2, ENSG00000283765, MARVELD1, ENSG00000281938, SCN3A, COPG2, ENSG00000273398, CEP170, CDS1, ZNF212,
CCNE2, ATP11B, PRKAR1B, CDC16, PAK6, KLHL3, YIPF5, USP45, CAMK1D, LEMD2, UBR7, CHUK, HSD3B7, AKAP8L, BACE1, GDPGP1, C21orf58, OTOGL, XTBD1, ASTN2, NPTX2, NBEAL1, CABLES1, MCTS1, RCOR3,
SLC7A8, HADHA, ING2, NAA38, ICAM5, PIK3CB, KIAA0232, C1S, HYLS1, OXSR1, TOP2A, NBN, TMEM184C, DCLK1, CFAP36, UBE4B, AGO3, GABRA2, ZNF704, ESCO1, KCND3, CACNB2, SUCLA2, RASGRF2, TESK2,
TM9SF3, MPI, CSTF2, CENPP, CCIN, SEMA3C, DHX38, KPNA3, DHDDS, GOLGA7, RHOG, HOXC11, CHMP1B, PLA2G15, METTL4, MAP1A, FER, POP5, NSUN6, NPTX1, PARL, PRKCA, OPLAH, MYO1D, ADGRB2,
HNRNPH2, TBL2, GFOD1, ATF2, CCNH, OPTN, UBE2J1, UBE2W, ANXA2, PAPOLG, FAM53B, NPAS3, TCEAL1, NLGN3, NEFM, TMEM201, ATRNL1, RBM27-POU4F3, ECHS1, ENSG00000289685, RASGRF1, NBEA, SLIT2, PRPF4, EPB41L4A,
RANBP2, KANSL1L, APPBP2, HTR2A, KCNT2, INPP5F, RRAGD, TTC28, THNSL1, SLC35D1, SLC35A3, PAFAH1B3, INPPL1, NR1H2, TBL3, ADAT3, DLGAP2, IL18BP, BEX3, NAA35, CCDC30, AP5M1, HELLS, FAM219B, BRIP1,
RUNX1T1, KIF18A, SYT1, TMED8, SLC9A6, RHOBTB3, SNX14, CYRIA, PPP2R2B, IL13RA1, FASTKD2, PDE1B, ZNF462, STARD13, RTTN, LGALS3BP, PPARGC1B, CAMTA1, PUM3, EDEM3, THADA, STON2, SLCO2A1, CUL1, STAC2,
APLNR, ZNF134, TDRD7, PCDH9, ENSG00000259529, NR3C2, LRP10, PRPF19, PTBP2, FEZ2, IL33, DOCK11, ATG2A, GTF2H2, LDLRAD4, ADCYAP1, ENSG00000289697, KIF13B, PLBD2, DYSF, CHMP2A, MAP2, FAXC, RAB36, FBXW2,
RAB3GAP2, DEPDC1, SCLT1, UPF2, PRRC2B, RAC1, TUBA1A, GTF2E1, SEH1L, BTRC, PTPRO, LIPE, GPRC5B, ACAT2, CNTN2, ANAPC7, KHNYN, GFUS, RIMKLA, NAV2, ARMC10, EPHA6, KIF27, RIMS1, ATOX1,
PTPRZ1, GFM1, MCM3AP, RRBP1, FAM120AOS, STK40, SUV39H2, KCND2, CLPTM1L, IBTK, KDM5D, GAPVD1, GRK3, DDHD1, ENSG00000289791, KCNT1, ZNF329, SLC12A5, DNAJC3, ISYNA1, DHRS11, PPP4R3A, NHEJ1, XPO7, CNR1,
USP6, GPR37, RHPN1, TBC1D9, KBTBD7, HID1, TMEM192, DENND11, SRSF11, TMEM245, TSHZ2, ITGB1BP1, FOCAD, THOC1, FBXO45, ZNF276, TBC1D30, CIAO3, SMG8, DLK1, CNTNAP5, ENSG00000284057, PI4KB, MIA2, CD248,
LZIC, EFNA3, DELE1, IGSF3, C1QL2, IRX4, GAB2, DYNC2H1, FUT9, KIF5B, PHF5A, FRRS1L, IGFBP5, GRAMD2B, TRAM2, ZCWPW2, MDGA2, CIAO1, ENSG00000257390, COQ2, MTSS1, TJP1, ZNF256, BTBD8, RETREG3,
CMYA5, TOMM34, HAS1, GORASP2, METTL8, SIAE, PLAGL1, AHI1, PPARA, UNKL, SLCO1C1, PCBP1, SLC40A1, TXNDC15, ZNHIT6, ARB2A, HPGD, AMZ2, PTCHD1, BIRC5, BOK, NIBAN1

Targets supported by HITS-CLIP, Luciferase Reporter Assay (2):
- SERPINE1 (serpin family E member 1)
- CCKBR (cholecystokinin B receptor)

Targets supported by HITS-CLIP, Luciferase Reporter Assay, PAR-CLIP (1):
ITGB8

Targets supported by HITS-CLIP, Luciferase Reporter Assay, PAR-CLIP, RNA-Seq (1):
- ITGA5 (integrin subunit alpha 5)

Targets supported by HITS-CLIP, Luciferase Reporter Assay, PAR-CLIP, RNA-Seq, Western Blot (1):
- IRS1 (insulin receptor substrate 1)

Targets supported by HITS-CLIP, Luciferase Reporter Assay, PAR-CLIP, Western Blot (1):
IGF1R

Targets supported by HITS-CLIP, Luciferase Reporter Assay, PAR-CLIP, Western Blot, qPCR (1):
ACVR1

Targets supported by HITS-CLIP, Luciferase Reporter Assay, RNA-Seq (1):
DNMT1

Targets supported by HITS-CLIP, PAR-CLIP (1368):
ZBTB7A, CTNNB1, LARP4, TIAL1, KDM7A, EP400, HIPK3, COG7, YWHAE, TNRC6C, ATMIN, PDE4B, SYDE2, NRP1, ROCK2, NELFB, LRRC8B, MARK2, CNN3, CPT2, FBXL20, CEP72, XPO5, ZNF281, IQGAP1,
MIMS1, PPP1R9B, PHF12, ASH1L, AUP1, PMEPA1, GPATCH2, HIRA, HEATR5B, PHLPP2, SOCS7, FN1, FXR2, RO60, MMS22L, KIF11, PYGO2, NDUFAF7, LGALS1, POU3F2, CDK13, ZNF367, DISP2, PRKDC, LCORL,
CLIP1, SCO1, HERC2, SSRP1, RC3H1, ATAD5, CLPB, FAM193A, PIGG, CELSR2, CNOT7, PODXL, TENM1, PEAK1, RBM27, CPSF1, PIP4K2C, TRIO, MGAT4B, ARPC1A, UBE2H, BRINP2, ZNF562, ATG13, ZKSCAN1,
RAD23B, NRBP1, RASD1, LTBR, ALYREF, MAML3, ATP2B4, WWC1, ITPR3, IGIP, NDUFV2, POLR3E, RAB10, LONP2, ZNF148, RUBCN, STIP1, YIPF4, NR2C2, MFGE8, KSR1, PUM1, MED12, PDE7B, CD200,
GDF11, COL4A2, ZNF211, DGKE, CNOT6L, ZBED4, QKI, STRN3, KITLG, CC2D1B, DNTTIP2, BAHCC1, RNF214, SMIM5, WDR73, DICER1, PDLIM5, KLHL15, UBR1, SLC38A2, PHLDB2, EIF3F, ABCA3, GUCY1A1, STX3,
MAZ, GRAMD1B, DSTYK, PTPRA, LARP4B, TLCD3A, DLC1, SYNE2, TMEM178B, FBXL5, RBM18, TAF5L, ZBTB5, PPP2R5E, MKLN1, HOOK3, EXOSC10, ATXN2L, DEDD, ZNF592, MAP3K20, OGDH, VMP1, GPBP1, URB1,
NFXL1, GYS1, TTBK2, STK4, FAM222B, NMT1, TIMM50, F11R, MCM7, CDC23, DIP2B, TULP4, CPTP, ZNF512B, QSOX1, VCPIP1, PPP2R2A, CTBP1, OSBP, BBC3, WARS2, DROSHA, DOCK6, MGRN1, SP1,
DDX3Y, KRR1, ANKLE2, SLC25A28, TOMM70, GUCY1B1, TGIF1, XRN1, VPS35, GGA1, PPP1R12B, TRIB1, MTDH, ETHE1, SETD2, MYCBP2, ADNP, UBE2K, NUP43, SKIL, MBNL1, RFC1, IGF2R, CNNM4, STXBP5,
WNK2, SPIN4, ATF7IP, KMT2D, SERINC3, DCPS, LAPTM4A, CTCF, MARK3, MDGA1, MAPK8IP1, CHPF, EIF4A2, ANKH, HACD3, MACF1, CSRNP3, SIKE1, NOB1, SPG11, ATR, KRIT1, STAT3, SALL4, UBTF,
TOMM40, CDIN1, SLIRP, DLGAP1, EPC2, KPNA1, MTCL2, MBNL3, GPCPD1, FZD5, CAD, MYH9, ZNF805, SPEN, HLA-C, TMEM127, ADK, DHX8, EXTL3, SNN, DYRK1A, SMAD4, ETNK1, SLC71A2, RB1CC1,
KIF22, LRRC41, TSPAN7, PGAP1, RNF41, ZCCHC2, ENO1, GRB10, ZBTB41, TTL, RAB11FIP2, ZC3H12C, ICE1, RALGAPB, OSBPL10, LRRC47, EWSR1, PDHA1, ZRANB2, ABHD2, CTSB, MKI67, ASAP1, RNF10, SCAMP1,
DPH1, LRRC58, UQCRFS1, LTBP1, ZNF207, LARS1, ANKRD17, CSGALNACT2, NFYC, MED15, GRN, MAIP1, KCNJ2, YARS1, ELAVL1, RBBP6, KMT2C, CEP63, FRYL, PPIF, IER3IP1, RPP40, EDC4, ETV3, TOP2B,
MAPK6, PIGX, RNF141, BCHE, RAB6A, HYCC2, PTBP1, BLTP2, AGO2, TNK2, SESN2, ARHGEF12, ESYT2, SPTBN1, ACSL3, FEM1B, H4C8, C18orf54, CERS6, RPTOR, PRKACB, UQCRB, SYT4, UNC13B, FLOT1,
CNOT1, VPS11, PCNX1, POLE, WDR3, PTGFRN, NAA25, FERMT2, GAS1, TARS1, SPSB3, ATIC, DGKZ, BSN, ATG4B, UCK2, SIPA1L3, PPP1R3B, TES, NUDT3, COPS4, NCOR2, MRFAP1, EP300, APLP2,
EPB41, MDN1, TMEM170B, ZNF618, SFMBT1, MTPN, NETO2, ERF, LARP1, GNB1, CHD5, RALGPS2, WSB2, PTPN1, TBC1D20, MUC5B, RMND5A, SAE1, USP42, AURKB, SLTM, MFF, ARID1A, DNM1L, ZBTB37,
TENT2, KDM6B, NSD2, GADD45GIP1, RAB5A, CELF1, ILK, FOXP1, ZNF629, FUBP1, NCLN, COX7A2, SLC35B2, UBR4, PLD2, MDH2, MAVS, VKORC1L1, SLC39A6, RAPGEF6, TSKU, TIMP2, CD2BP2, MET, PLEKHA2,
ADD2, KBTBD8, NEK7, PPIB, PRICKLE1, SIMC1, MAP4K5, MANBAL, SSU72, BAZ2B, KLHL36, LASP1, RNF139, SMAD5, ARMCX2, BBX, SIK1, PTPRG, KCNN2, PIM3, RAF1, GMPPB, TEX2, HIF1A, MAFB,
SESN3, KAT5, HECW2, RACGAP1, NCKAP1, UTP3, METTL9, USP3, CCDC126, SASH1, WDR20, MPV17L2, ASPM, AFDN, TOB2, FAM13B, PCYOX1, TRIM2, KLHL11, CTDSP1, SCRN1, CENPN, MCU, PARP14, CTNND1,
EPS15, TTI1, FRY, AGL, UBAP1, AKAP8, ABCE1, SMG1, FAM120C, SKA2, IKZF4, AP3M1, SLC4A7, ITGAV, CHCHD3, TUBB4B, LYSMD3, ZCCHC14, WBP11, DDX17, KDM3B, EEIG1, GFPT1, DYRK1B, COQ10A,
TMTC2, PSMD2, BRD2, SEZ6L2, JAZF1, SAR1A, WRNIP1, OTUD1, ACOX1, KIDINS220, NCBP1, KDM2B, VPS50, YTHDF3, ELOVL1, ITSN2, PSMC5, RHOBTB2, RBPJ, HIVEP1, CCNB1, NUP58, FBXL4, NDUFS4, KLF3,
TNFRSF10B, GLCE, XPO4, ZMIZ1, MARF1, HMGXB3, OTUD7B, SNX5, NKX3-2, PDIK1L, GSN, BTN3A1, SERPINB9, DDR1, DDX6, SLC35E2B, BAZ1B, COPA, RAB8B, PXDN, FBXO31, SIPA1L2, RAB12, PHC3, C6orf62,
LAMC1, BFAR, ATP6V0A1, FRMD6, CERCAM, SRSF1, PPP6R3, BCL9L, EEA1, CSPG4, LRP11, MAPRE3, MLEC, FNDC3A, FEM1C, YWHAH, CETN3, WASL, LAMP2, FAM117B, NOP9, TNPO1, UBE2Z, PLRG1, SH3PXD2A,
MOB3A, YES1, TNR, PRPF8, NCOA6, POMK, NIBAN2, MINDY3, TRMT13, RNF213, SESTD1, WNK1, NOLC1, MBD2, KCTD20, FNBP4, GTPBP10, KLF11, SDHC, DMXL2, SAT1, HUWE1, WDR26, SLC25A36, ARFGEF3,
RELA, ZRANB1, JAGN1, SETD5, FKBP1A, TENT4B, YTHDF2, EIF2AK1, GTF3C4, TMX3, CPNE2, PSKH1, PITPNM2, NPAT, DAG1, POLR1A, TANC2, MUC20, LIN7B, SLAIN2, CRNKL1, LRATD2, DAAM1, HNRNPM, PCGF5,
UBE2O, TEAD1, PLOD2, FAF2, ZFR, MAN1B1, ADIPOR1, POP7, CLCN7, WAPL, LOXL2, PCLO, DAXX, HP1BP3, KLC1, SWAP70, ALKBH5, MIEF1, KDM2A, BBS2, STRN, CASP2, PLEC, GOT2, JUP,
DCBLD2, ARL2BP, DCUN1D3, MIDEAS, FBH1, TTC3, LMTK2, ITSN1, CCT8, TMCC2, CNOT9, ZNF274, PPP1R9A, HECTD1, MRPL4, DYNLL2, ZZEF1, GPRC5A, TTYH3, TBC1D23, ARPC2, ENSG00000263020, RRP12, LAMP1, PTPN11,
ZBTB20, FLNB, TNKS2, C2CD5, PDK4, EFR3A, NOVA1, UBE4A, PUM2, CREB1, FAM199X, ATP5F1B, CORO1A, PRKAR1A, RNF103, ZNF292, SEC31A, STT3A, DPYSL2, FAT1, TMEM267, UQCRC1, ACHE, NR2C1, TTPAL,
SREBF1, PPP1CC, MAPRE1, SLC7A1, AMOTL1, AMOTL2, IPMK, KMT2A, GBF1, SPART, RIF1, ZHX1, EPS15L1, GRHL2, TRAP1, GLT8D1, GPR107, IRF2BPL, AVL9, IRF9, LMBR1, ATG2B, PRPF3, GNPNAT1, CLIC1,
ZMYM4, VPS13D, MKRN1, ZXDC, IKZF5, CDKN1A, NOTCH2, FSTL5, HS3ST1, HK2, RANBP6, PARG, CRKL, RPAP1, ARCN1, CAPZB, LRP1, RPRD2, AGFG1, MGAT1, REEP3, GPAA1, LCA5, FAM91A1, CAPN1,
USP15, KANSL1, ATRX, RPL11, MARS1, FZD3, PREP, EPC1, KLF10, DENND4A, AHCTF1, SPTAN1, ANGEL2, UBE2I, DHX15, MCCC1, HEATR1, RAB1B, MRTFA, LAMA4, UBAP2, SHCBP1, HECTD4, OS9, PALS1,
MNT, TCP1, DEK, FLII, NFKBIE, LRP12, MINDY2, TGFBR1, HMG20A, SMARCA1, BTAF1, USP46, PLCG1, AP4B1, TRAF7, KMT2B, CCNT1, LMLN, SRGAP1, WDR43, FASTKD5, ARRDC3, FOS, RORA, NUP205,
SPOPL, GGNBP2, WTAP, BTBD7, CDC42, TOB1, PDGFB, PSMD4, NT5DC2, SNX13, SRSF7, SIN3A, MMS19, PIK3R1, CDC37, SYMPK, PEMT, JMY, NRBF2, ABI2, ZBTB18, PIEZO1, EIF2A, XPNPEP3, SVIL,
SOCS4, CERS5, LIMK1, LZTS2, ZNF451, GBE1, CNPY3, SF3B1, AHCYL1, SDHA, SUPT5H, ZCCHC24, STOM, BECN1, BPTF, FAM135A, ATP2A2, DCP2, COMT, TTLL12, KATNAL1, SHANK2, PICALM, AUTS2, NME1,
BNIP2, BCAT1, CANX, CALM1, CHD8, BTBD10, DUSP1, MAT2B, ARF4, NAV1, VIRMA, SOCS1, PAPSS1, CDC5L, CADM2, XRCC5, RNF157, GAN, TRIM26, MIDN, UBN2, TRIM8, SEC23B, ADAM10, NOL4L,
NFIX, RPL13, SS18, PSAP, MLLT1, COPS3, STK3, ALG8, ERP44, SRSF2, NRAS, UBQLN1, UGT8, FNBP1, OGT, E2F7, SLC44A1, RRM1, RPL7L1, ANKRD28, ATXN7L1, PCF11, ATP5F1E, CAPNS1, ABCF2,
STRBP, GPR161, SMG7, PANK3, SGTB, PSEN1, TOR1B, HNRNPH3, ATF1, DCAF8, RALGDS, FAM120A, TIMM44, JADE2, ESD, MAP3K4, TBL1X, PSMA3, CLOCK, TLE4, ENPP5, ZFHX3, KBTBD11, NCOR1, KIF13A,
MLLT10, TSPAN3, CA12, PLXNA1, NF1, TNRC18, SSB, KCNQ2, RTCB, SAMD8, MYO10, ORMDL1, PPP2R5D, ZFHX4, SRI, THBS1, NUMA1, GMIP, APP, SCAP, ARIH1, KBTBD6, LMNA, TMED4, GADD45A,
FDFT1, PLEKHH1, NDUFS1, RFX7, ITPKB, CHD4, CMTM6, RHOB, JARID2, BRWD3, ZCCHC10, ATRN, SMC4, HMBOX1, ARMC5, USP34, NFAT5, ZNF24, MTF1, CILK1, TARDBP, ZFYVE9, ITPRIPL2, BAZ2A, RBM23,
NSD1, BRI3BP, GNAI1, ABCA2, SACM1L, HNRNPUL2, RAB21, REV1, GET4, SOS2, RNF180, MFAP1, BIRC6, PIK3CA, DCAF13, RBM47, PPM1A, LARGE1, HBP1, RALY, ZNF460, SLC25A46, ATP1A3, R3HDM1, SLC44A2,
SS18L1, AXIN1, COX20, NFYB, CKAP5, RPN1, LIG3, SRSF8, CCNT2, MAP4K4, SBNO2, ZC3H14, FTSJ3, HIVEP3, DPF2, ATP1A1, TMSB4X, SGMS1, TTN, SECISBP2L, STAU2, HIPK1, DSEL, TAF9B, TNKS,
RSBN1L, RUNDC1, TAF4, NCOA3, ZNFX1, IGFBP4, TLN1, GIT1, DSG2, DYNC1H1, ATXN1L, CACYBP, NACC2, CBFA2T2, MPPED1, EVI5, PTBP3, TMCC1, KDM5B, MEST, CHD1, PCNA, CDC42BPA, SGPP1, SLC61A1,
ILF3, ELK4, MAPK1, ARHGAP23, CALM2, MASTL, TBX3, PTPRF, BRD10, CEP192, RRM2, POU2F1, TTC21B, SLC24A3, CDV3, SMAD2, AKIRIN2, ROGDI, USP31, GLO1, RASA1, LCOR, WARS1, ZFP91, WDR59,
SPRED1, LDLR, ITPRID2, GPR137C, CARM1, TBC1D15, PTPRJ, NRDC, SLK, ERBB3, AP1G1, DR1, NCOA2, CDC42SE2, AP3D1, TCTN1, SPATA2, HMGCS1, MAP3K2, AHSA1, TNPO3, UBALD2, EPM2AIP1, SFT2D2, SAMD9L,
EAPP, ANKRD33B, SPTBN2, FOXJ3, PDCD11, TUT4, CUL3, TRIM24, SHMT2, SCAF11, MFHAS1, WAC, DDB1, ATXN1, GTF3C3, SLC19A2, MED14, DERL1, PSMB4, AKAP10, ZNF821, SLAIN1, TBCCD1, ENTPD6, PRP4K,
MARK1, PSMD1, NDST1, ASCC3, TNFRSF21, CHST15, HIC2, JADE1, PPP4R1, MDM4, VEGFA, ANLN, CCND2, VANGL1, XPO6, TMEM11, CDC73, SKA3, RAB5C, BHLHE41, ATP6V0D1, RBM33, SLC41A1, PTP4A2, TRIP12,
UEVLD, MAF1, SLF2, MCPH1, INO80D, PATL1, FSD1L, CBX6, CLIC4, EIF3B, SNRNP200, ARHGAP17, PEX26, WDR75, SMARCAD1, TSPAN17, WDTC1, TTC19, PHIP, PYGB, ACVR2B, SKI, RBBP4, NDUFA7, DYNC1LI2,
TRAPPC10, ARFGEF1, MAPK9, HDAC5, PAWR, TRRAP, AR, RMND5B, DHX30, GLIS2, RHOA, ZBTB4, TRPS1, USP24, P3H4, TRAM1, MYT1L, HNRNPUL1, PHTF2, CABIN1, AFF4, SPIRE1, EIF5, MAPKBP1, PDCD10,
FLNA, PNISR, ZNF106, PRAG1, DCAF1, SERBP1, FEM1A, RFX5, ENAH, TOGARAM1, YKT6, SEC16A, CSDE1, STAMBP, ANKRD44, ARID4B, SPTSSB, PRICKLE2, OSBPL3, WDR19, BCL11B, TKT, SBF2, TAOK1, TAGLN2,
LCLAT1, GNE, FKTN, BRD4, INO80, LRRFIP1, OTUD5, CIT, SLC25A11, TUBA1B, ARHGAP18, VEZF1, DLG5, PPP4R2, NUP188, CDYL, FZD4, MPRIP, MTMR12, NUCKS1, VAMP3, TGFBRAP1, GPATCH8, RYBP, SCAMP4,
NAP1L4, AP4E1, QTGAL, GDF15, PDCD4, DDI2, SMARCC2, PCOLCE, MGAT4A, PEA15, SOCS5, PIKFYVE, CPEB3, TNFRSF11A, AFF1, ZFAND5, ZBTB44, MAPK8IP3, KLF6, CHD6, PIAS4, DENND4B, G3BP2, GIGYF1, MAN2A1,
SESN1, USP9X, EXOC4, C5orf24, PURA, ESYT1, MED13L, AGAP1, CERT1, ZDHHC20, EIF4G2, SHROOM3, LETM1, AGPAT3, COPB1, CLU, MEX3D, USP32, PPP1R10, PPP1CB, MED1, CENPI, PKD2, ACACA, SORL1,
GAREM1, HERC1, KLF12, LOC128125822, PHF20L1, ATF5, CD44, REV3L, SF1, MROH1, MAML1, ACTR8, COPB2, FOSL2, KMT5B, CRAMP1, HELZ2, CDC50A, VTI1B, PAN3, RAB30, RNASE4, TASOR2, CHD9, XPO1
